Disease: autosomal dominant intellectual developmental disorder 61
Species: Rattus norvegicus
Database: Alliance of Genome Resources disease annotations
Description: An autosomal dominant intellectual developmental disorder characterized by global developmental delay apparent in infancy with mildly impaired intellectual development, expressive speech delay, and behavioral abnormalities, including autism spectrum disorder and attention deficit-hyperactivity disorder (ADHD) that has material basis in heterozygous mutation in the MED13 gene on chromosome 17q23.
Identifier: DOID:0061034
Synonyms: autosomal dominant mental retardation 61; intellectual developmental disorder 61; MRD61
Parent terms: is a autosomal dominant intellectual developmental disorder
Evidence codes: IEA electronic annotation

Associated genes (1):
- Med13 (mediator complex subunit 13): implicated via orthology, IEA based on MED13 (Hsa)
